PC
Homo sapiens, Enrichr library BioPlex 2017

Set type: proteins that physically interact with the named protein or belong to its complex
Resource: http://bioplex.hms.harvard.edu/

Genes (13):
ANTXR1, ASS1, BPNT1, DEFA5, EPHA7, HSD3B2, LRP1, SLAMF1, STRAP, TPSB2, TSHR, YBEY, ZNG1A
